type II transforming growth factor beta receptor binding
Rattus norvegicus, Gene Ontology annotations

Binding to a type II transforming growth factor beta receptor.

Identifier: GO:0005114
Synonyms: TGF-beta type II binding; transforming growth factor beta receptor type II binding; type II TGF-beta binding
Parent terms: is a transforming growth factor beta receptor binding
Aspect: molecular function
Evidence codes: IBA biological aspect of ancestor; IEA electronic annotation; IPI physical interaction; ISO sequence orthology; ISS sequence or structural similarity

Genes annotated directly (11):
- Tgfb2 (transforming growth factor, beta 2): enables, ISS; ISO
- Map3k7 (mitogen activated protein kinase kinase kinase 7): enables, IPI with Tgfbr2 PMID:16360132
- Tgfbr3l (transforming growth factor beta receptor 3 like): enables, IBA
- Eng (endoglin): enables, IPI with Tgfbr2 PMID:21146604; ISO
- Tgfb3 (transforming growth factor, beta 3): enables, ISS; ISO
- Tgfbr3 (transforming growth factor beta receptor 3): enables, IBA; IEA; ISO
- Cd44 (CD44 molecule): enables, ISO
- Tgfbr1 (transforming growth factor, beta receptor 1): enables, ISO
- Lrg1 (leucine-rich alpha-2-glycoprotein 1): enables, IEA; ISO
- Tgfb1 (transforming growth factor, beta 1): enables, ISS; IEA; ISO
- Amh (anti-Mullerian hormone): enables, ISS; IEA; ISO
